C030037D09Rik
Mus musculus, miEAA, NPInter precursor

microRNAs (4):
mmu-mir-122, mmu-mir-494, mmu-mir-34a, mmu-mir-125a
